Organism: Homo sapiens
Source: Harmonizome dataset GO Biological Process Annotations 2023
Set type: biological process
Association: gene-biological process associations from curated gene annotations
Measurement: association by literature curation

Genes (19):
- ADRA2A (adrenoceptor alpha 2A)
- AKT1 (AKT serine/threonine kinase 1)
- ALK (ALK receptor tyrosine kinase)
- APOA2 (apolipoprotein A2)
- APOC1 (apolipoprotein C1)
- APOC3 (apolipoprotein C3)
- BSCL2 (BSCL2 lipid droplet biogenesis associated, seipin)
- CIDEA (cell death inducing DFFA like effector a)
- CIDEC (cell death inducing DFFA like effector c)
- GPLD1 (glycosylphosphatidylinositol specific phospholipase D1)
- HCAR2 (hydroxycarboxylic acid receptor 2)
- IL1B (interleukin 1 beta)
- INS (insulin)
- MFSD2A (MFSD2 lysolipid transporter A, lysophospholipid)
- PDE3B (phosphodiesterase 3B)
- PLIN5 (perilipin 5)
- PRKAA1 (protein kinase AMP-activated catalytic subunit alpha 1)
- SORL1 (sortilin related receptor 1)
- TNF (tumor necrosis factor)

Gene list: negative regulation of lipid catabolic process
Any process that stops, prevents, or reduces the frequency, rate or extent of the chemical reactions and pathways resulting in the breakdown of lipids. (Gene Ontology, GO_0050995)
Link: http://amigo.geneontology.org/amigo/term/GO_0050995
